# frizzled binding

Organism: Sus scrofa
Source: Gene Ontology annotations
Aspect: molecular function
Evidence codes: IBA biological aspect of ancestor; IEA electronic annotation

Binding to a frizzled (fz) receptor.

Genes annotated directly: enables, IBA (13):
- WNT9A (Wnt family member 9A)
- WNT6 (Wnt family member 6)
- WNT9B (Wnt family member 9B)
- WNT1 (Wnt family member 1)
- WNT5B (Wnt family member 5B)
- WNT8A (Wnt family member 8A)
- WNT2B (Wnt family member 2B)
- WNT10B (Wnt family member 10B)
- WNT8B (Wnt family member 8B)
- WNT11 (Wnt family member 11)
- RNF215 (ring finger protein 215)
- WNT16 (Wnt family member 16)
- WNT10A (Wnt family member 10A)

Genes annotated directly: enables, IBA; IEA (11):
RSPO3, DVL3, RNF43, DVL2, ZNRF3, WNT5A, WNT7A, WNT3A, WNT3, WNT2, DVL1

Genes annotated directly: enables, IEA (10):
CCDC88C, CTHRC1, FZD1, FZD7, GOPC, LRP6, MAGI3, NDP, SFRP1, TMED2

Identifier: GO:0005109
Synonyms: fz binding
Parent terms: is a G protein-coupled receptor binding
